Organism: Caenorhabditis elegans
Source: Alliance of Genome Resources disease annotations
Evidence codes: IEA electronic annotation

Associated genes (1):
- png-1 (Peptide-N(4)-(N-acetyl-beta-glucosaminyl)asparagine amidase): implicated via orthology, IEA based on ngly1 (Dre)

Disease: congenital disorder of deglycosylation
A carbohydrate metabolic disorder that is charactized mutations resulting in malfunction impacting the addition of glycans to proteins.
Identifier: DOID:0060991
Synonyms: congenital disorders of deglycosylation
Parent terms: is a carbohydrate metabolic disorder
Child terms with annotated genes: congenital disorder of deglycosylation 1 (1)
